Transcription factor: ZNF665 (zinc finger protein 665)
Species: Homo sapiens
Database: ChEA3 tissue library, retina
Content: genes co-expressed with the factor in samples of this tissue

Co-expressed genes (300):
PLIN5, FPGT-TNNI3K, ADH4, HERC2P5, HERC2P8, MGAT4C, C10orf53, GALR1, TPM4P1, POU2AF1, SLC44A3-AS1, AC073072.6, ACKR2, OR11A1, HSH2D, SPATA17, SLC19A3, MX2, MTND5P11, FCN1, LECT2, FAM124B, TRAPPC3L, SLC28A2, FAM153B,
RPL21P135, ATP5MGL, RP11-12A20.7, AP000705.8, CD180, CHMP1B2P, CCL5, EYA3, ALG13, ADAM29, RNF125, UGT2B15, MARK2P4, TPH2, LST1, MTCO3P31, ITK, AL354828.1, AC009299.4, MTND4P23, WFDC11, CCL22, FBXO40, RPL23AP66, PAEP,
MACC1, FAM106A, ANKRD20A4P, POTEI, CORIN, NHSL2, CCNYL2, NCKAP1L, FUT2, TOGARAM2, SLC14A2, PDZD9, CDNF, PIK3C2G, ANKRD44, DNAH12, AL596220.1, ANKRD20A3P, MTCO1P1, TMC2, CDHR3, OR7A5, RGS13, KCNE1, LPO,
VNN3P, KCNJ15, ANKS4B, S100A7A, DAPK2, RP11-153M7.3, RPL23AP82, UGT1A1, OPHN1, CDK4P1, GIMAP1, NR1H4, RP3-499B10.3, SLC9A4, IKZF3, CCT6B, CTC-258N23.3, IGSF22, USP17L11, AL023806.1, ZNF675, GNRHR2, SIGLEC10, SCIMP, SPC25,
ACSM2B, ANKLE1, RPL3L, MTND5P12, PRRG3, MTND5P19, NFX1, TRIM72, TRPV3, PIPSL, RP11-693N9.2, PON3, FAM221A, RGSL1, BTNL8, KCNJ6, CCDC162P, AC016712.1, RP11-74M13.4, RP11-797H7.1, ALPK1, IQCF1, KLHL33, CYLC2, STRC,
PXYLP1, PPP5D1P, GDPGP1, REXO1L1P, TMPRSS11BNL, RP11-159F24.2, MC2R, ADCY4, COG6, PLEKHD1, SLC38A6, SHISA9, NUDT9, LINC02898, PARP15, C4orf36, GAGE1, MTCO2P12, CCL16, MEFV, AC079753.4, ERVW-1, MUCL3, ZNF571, ALG11,
FAM169BP, L2HGDH, ZNF519, KLK2, NLRP11, BTBD19, AC092933.4, ITGAD, MYCBPAP, EIF3EP2, MTND5P29, MTND5P8, CCDC122, ANKEF1, ZNF383, ITPRID1, SPINK1, MS4A10, MCTP2, MMAA, HLA-F, CTB-167G5.6, RP11-452D2.2, ELAPOR1, TIGIT,
SPIB, RP11-629F19.1, GPR82, ZNF630, RP11-362F19.2, SLC16A7, KLRK1, SLC36A2, ZNF670-ZNF695, DNASE1L3, AC083899.1, MYO1F, ZNF554, ABCC13, CFHR3, SHC4, DYNAP, SHISAL2A, RP5-1000K24.2, RP11-492D6.3, ANKRD20A19P, PPIAL4G, GOLGA2P11, ATP5F1AP10, SYCP1,
LRRC25, SCML4, SLC35E3, BAGE2, EPB41L4A, CFAP69, VWA3B, CFAP74, POTEC, PLA2G4D, LINC00431, OR2T7, MUC4, MRPS17P1, RP1-130L23.1, TMEM52B, HHLA2, CYB5R4, HELB, ZNF506, TAC4, MOGAT3, NECTIN4-AS1, ACP3, MYLK3,
CFAP92, ACSF3, BTNL9, CYSLTR1, CCDC144BP, AGBL1, GSTO2, MCPH1, FAM47E, IFIT2, GLIPR1L2, CFAP54, RP11-157L3.11, AC073065.3, PLA2G7, GTF2IP7, RP11-551L14.4, WTIP, CD1A, CHST12, SUCLG2P4, PGBD2, ABCC9, IGFL2, C5AR1,
CA6, CLLU1, TECRL, FBXO24, RP11-58E21.1, CRIPTO, TMEM116, RP11-307A17.2, IQANK1, REL, LILRA5, GSTM2, PCDHB1, RP11-346I3.2, DENND2C, RP3-449O17.1, HAP1, DNAH3, APOL4, CPN2, FFAR2, XAF1, ZNF66, DUX4, RP11-574M7.1,
CD226, COL6A4P1, EXOC3L4, KLF8, TMEM212, CTD-3088G3.8, CTCFL, ATP10B, HNRNPA1P23, PATL2, ADIPOQ, ZNF396, SNX29P2, SLC5A1, GBP4, PCDHA4, CYP1A2, TARM1, GRAMD4P3, CDC20B, TRIM66, BX004987.1, KIF6, YWHAQP5, IL36B
